positive regulation of metaphase/anaphase transition of meiotic cell cycle
Caenorhabditis elegans, Gene Ontology annotations

Any process that activates or increases the frequency, rate or extent of metaphase/anaphase transition of meiotic cell cycle.

Identifier: GO:1902104
Synonyms: activation of meiotic metaphase/anaphase transition; positive regulation of meiotic metaphase/anaphase transition; up regulation of meiotic metaphase/anaphase transition; up regulation of metaphase/anaphase transition of meiotic cell cycle; up-regulation of meiotic metaphase/anaphase transition; up-regulation of metaphase/anaphase transition of meiotic cell cycle
Parent terms: is a positive regulation of meiotic cell cycle phase transition; is a positive regulation of metaphase/anaphase transition of cell cycle; is a regulation of metaphase/anaphase transition of meiotic cell cycle; is a positive regulation of meiotic chromosome separation
Regulates: positively regulates metaphase/anaphase transition of meiotic cell cycle
Child terms with annotated genes: positive regulation of metaphase/anaphase transition of meiosis I (1)
Aspect: biological process
Evidence codes: IMP mutant phenotype

Genes annotated directly (5):
- cul-2 (Cullin-2): involved in, IMP PMID:15215209
- elc-1 (Elongin-C): involved in, IMP PMID:15215209
- etc-1 (E3 ubiquitin-protein ligase etc-1): involved in, IMP PMID:23578927
- rbx-1 (RING-box protein 1): involved in, IMP PMID:15215209
- zyg-11 (Early embryogenesis protein zyg-11): involved in, IMP PMID:15215209

Further genes annotated to more specific terms (1):
mat-3
